Organism: Mus musculus
Source: Alliance of Genome Resources disease annotations
Evidence codes: IEA electronic annotation

Associated genes (1):
- Cc2d1a (coiled-coil and C2 domain containing 1A): implicated via orthology, IEA based on CC2D1A (Hsa)

Disease: autosomal recessive intellectual developmental disorder 3
An autosomal recessive intellectual developmental disorder that has material basis in homozygous mutation in the CC2D1A gene on chromosome 19p13.
Identifier: DOID:0081179
Synonyms: CC2D1A-RELATED CONDITION; CC2D1A-RELATED DISORDERS; INTELLECTUAL DISABILITY, AUTOSOMAL RECESSIVE 3; mental retardation, autosomal recessive 3; MRT3
Parent terms: is a autosomal recessive intellectual developmental disorder
